CLOZAPINE
Homo sapiens, DGIdb

Targets (87):
- ABCC1 (ATP binding cassette subfamily C member 1 (ABCC1 blood group)): PharmGKB
- ABCG2 (ATP binding cassette subfamily G member 2 (JR blood group)): PharmGKB
- ADRA1A (adrenoceptor alpha 1A): inhibitor; GuideToPharmacology
- ADRA1B (adrenoceptor alpha 1B): inhibitor; GuideToPharmacology
- ADRA1D (adrenoceptor alpha 1D): inhibitor; GuideToPharmacology
- AOC1 (amine oxidase copper containing 1): PharmGKB
- C3 (complement C3): PharmGKB
- CBX1 (chromobox 1): DTC
- CCKBR (cholecystokinin B receptor): PharmGKB
- CHRM1 (cholinergic receptor muscarinic 1): modulator; GuideToPharmacology, PharmGKB
- CYP1A1 (cytochrome P450 family 1 subfamily A member 1): PharmGKB
- CYP1A2 (cytochrome P450 family 1 subfamily A member 2): DTC
- CYP2C18 (cytochrome P450 family 2 subfamily C member 18): PharmGKB
- CYP2C19 (cytochrome P450 family 2 subfamily C member 19): DTC
- CYP2C9 (cytochrome P450 family 2 subfamily C member 9): DTC
- CYP2D6 (cytochrome P450 family 2 subfamily D member 6 (gene/pseudogene)): FDA
- CYP3A4 (cytochrome P450 family 3 subfamily A member 4): DTC, NCI, PharmGKB
- CYP3A43 (cytochrome P450 family 3 subfamily A member 43): PharmGKB
- DRD1 (dopamine receptor D1): inhibitor; DTC, GuideToPharmacology, TEND, TdgClinicalTrial
- DRD2 (dopamine receptor D2): inhibitor; ChEMBL, DTC, GuideToPharmacology, NCI, TEND, TdgClinicalTrial
- DRD3 (dopamine receptor D3): inhibitor; GuideToPharmacology
- DRD4 (dopamine receptor D4): inhibitor; GuideToPharmacology, TEND, TdgClinicalTrial
- DRD5 (dopamine receptor D5): inhibitor; GuideToPharmacology
- DTNBP1 (dystrobrevin binding protein 1): PharmGKB
- ELAVL2 (ELAV like RNA binding protein 2): PharmGKB
- EPM2A (EPM2A glucan phosphatase, laforin): PharmGKB
- FAAH (fatty acid amide hydrolase): PharmGKB
- FASN (fatty acid synthase): NCI
- FKBP5 (FKBP prolyl isomerase 5): PharmGKB
- GCG (glucagon): PharmGKB
- GDNF (glial cell derived neurotrophic factor): NCI
- GFRA2 (GDNF family receptor alpha 2): PharmGKB
- GLP1R (glucagon like peptide 1 receptor): PharmGKB
- GRIN2B (glutamate ionotropic receptor NMDA type subunit 2B): PharmGKB
- GSTM1 (glutathione S-transferase mu 1): PharmGKB
- GSTT1 (glutathione S-transferase theta 1): PharmGKB
- HLA-B (major histocompatibility complex, class I, B): PharmGKB
- HLA-C (major histocompatibility complex, class I, C): PharmGKB
- HLA-DPB1 (major histocompatibility complex, class II, DP beta 1): PharmGKB
- HLA-DRB3 (major histocompatibility complex, class II, DR beta 3): PharmGKB
- HLA-DRB5 (major histocompatibility complex, class II, DR beta 5): PharmGKB
- HNMT (histamine N-methyltransferase): PharmGKB
- HRH1 (histamine receptor H1): inhibitor; GuideToPharmacology, TEND, TdgClinicalTrial
- HRH4 (histamine receptor H4): inhibitor; GuideToPharmacology, TEND, TdgClinicalTrial
- HTR1A (5-hydroxytryptamine receptor 1A): agonist; GuideToPharmacology, PharmGKB, TEND, TdgClinicalTrial
- HTR1B (5-hydroxytryptamine receptor 1B): agonist; GuideToPharmacology
- HTR1D (5-hydroxytryptamine receptor 1D): agonist; GuideToPharmacology
- HTR1E (5-hydroxytryptamine receptor 1E): agonist; GuideToPharmacology
- HTR1F (5-hydroxytryptamine receptor 1F): agonist; GuideToPharmacology
- HTR2A (5-hydroxytryptamine receptor 2A): inhibitor; ChEMBL, GuideToPharmacology, NCI, PharmGKB, TEND, TdgClinicalTrial
- HTR2B (5-hydroxytryptamine receptor 2B): inhibitor; GuideToPharmacology
- HTR2C (5-hydroxytryptamine receptor 2C): inhibitor; GuideToPharmacology, TEND, TdgClinicalTrial
- HTR3A (5-hydroxytryptamine receptor 3A): PharmGKB
- HTR5A (5-hydroxytryptamine receptor 5A): inhibitor; GuideToPharmacology
- HTR6 (5-hydroxytryptamine receptor 6): inhibitor; GuideToPharmacology
- HTR7 (5-hydroxytryptamine receptor 7): inhibitor; DTC, GuideToPharmacology, NCI
- IL2 (interleukin 2): NCI
- ITIH3 (inter-alpha-trypsin inhibitor heavy chain 3): PharmGKB
- JUND (JunD proto-oncogene, AP-1 transcription factor subunit): NCI
- KCNJ3 (potassium inwardly rectifying channel subfamily J member 3): NCI
- LEP (leptin): NCI
- MC4R (melanocortin 4 receptor): PharmGKB
- MIR1264 (microRNA 1264): PharmGKB
- MIR1912 (microRNA 1912): PharmGKB
- MTHFR (methylenetetrahydrofolate reductase): PharmGKB
- NFIB (nuclear factor I B): PharmGKB
- NQO2 (N-ribosyldihydronicotinamide:quinone dehydrogenase 2): PharmGKB
- NT5E (5'-nucleotidase ecto): NCI
- NTRK2 (neurotrophic receptor tyrosine kinase 2): PharmGKB
- OXT (oxytocin/neurophysin I prepropeptide): PharmGKB
- PIK3CG (phosphatidylinositol-4,5-bisphosphate 3-kinase catalytic subunit gamma): NCI
- POLI (DNA polymerase iota): DTC
- PRKAA2 (protein kinase AMP-activated catalytic subunit alpha 2): PharmGKB
- PRKAB2 (protein kinase AMP-activated non-catalytic subunit beta 2): PharmGKB
- PRL (prolactin): NCI
- RABEP1 (rabaptin, RAB GTPase binding effector protein 1): PharmGKB
- SH2B1 (SH2B adaptor protein 1): PharmGKB
- SLC1A1 (solute carrier family 1 member 1): NCI, PharmGKB
- SLC6A3 (solute carrier family 6 member 3): PharmGKB
- SLC6A4 (solute carrier family 6 member 4): PharmGKB
- SRC (SRC proto-oncogene, non-receptor tyrosine kinase): NCI
- TBC1D1 (TBC1 domain family member 1): PharmGKB
- TRAC (T cell receptor alpha constant): PharmGKB
- TRAT1 (T cell receptor associated transmembrane adaptor 1): PharmGKB
- UGT1A1 (UDP glucuronosyltransferase family 1 member A1): PharmGKB
- UGT1A4 (UDP glucuronosyltransferase family 1 member A4): PharmGKB
- UGT2B10 (UDP glucuronosyltransferase family 2 member B10): PharmGKB
